Organism: Caenorhabditis elegans
Source: WormBase development annotations

Genes expressed at this stage: WBPaper00040986 (56):
- moe-3 (CCCH-type zinc finger protein moe-3)
- nfyb-1 (Nuclear transcription factor Y subunit nfyb-1)
- ceh-21 (Homeobox protein ceh-21)
- ceh-43 (Homeobox domain-containing protein;Homeobox protein ceh-43)
- ceh-41 (Homeobox domain-containing protein)
- attf-4 (AT hook-containing protein attf-4)
- nhr-49 (NR LBD domain-containing protein;Nuclear hormone receptor family member nhr-49)
- dhhc-10 (Palmitoyltransferase)
- mnm-2 (Zinc finger protein mnm-2)
- egl-5 (Homeobox protein egl-5)
- rbm-26 (C3H1-type domain-containing protein;RRM domain-containing protein)
- dsl-1 (Delta-like protein dsl-1)
- fkh-4 (Forkhead box protein fkh-4)
- lsy-27 (Zinc finger protein lsy-27)
- pgp-3 (Multidrug resistance protein pgp-3)
- ceh-16 (Homeobox protein engrailed-like ceh-16)
- sup-37 (C2H2-type domain-containing protein)
- nhr-69 (Nuclear hormone receptor family member nhr-69)
- tbx-8 (T-box transcription factor tbx-8)
- ttx-3 (LIM/homeobox protein ttx-3)
- cdc-5L (Cell division cycle 5-like protein)
- egl-27 (Egg-laying defective protein 27;GATA-type domain-containing protein)
- lin-26 (Transcription factor lin-26)
- C50F7.5 (Basic proline-rich protein)
- gadr-1 (pseudo)
- pal-1 (Homeobox protein pal-1)
- nhr-23 (Nuclear hormone receptor family member nhr-23)
- die-1 (C2H2-type domain-containing protein)
- R144.3 (C2H2-type domain-containing protein)
- nhr-25 (Nuclear hormone receptor family member nhr-25)
- F21D5.9 (C2H2-type domain-containing protein)
- nhr-68 (NR LBD domain-containing protein;Nuclear hormone receptor family member nhr-68)
- pha-4 (Defective pharyngeal development protein 4)
- cnd-1 (Neurogenic differentiation factor 1)
- saeg-2 (Suppressor of activated egl-4 protein 2)
- ges-1 (Gut esterase 1)
- elt-1 (GATA-type domain-containing protein;Transcription factor elt-1)
- madf-10 (MADF domain-containing protein)
- rad-54.L2 (Helicase ARIP4;Helicase ATP-binding domain-containing protein)
- elt-6 (Transcription factor elt-6)
- unc-130 (Forkhead box protein unc-130)
- cep-1 (Transcription factor cep-1)
- ceh-6 (Homeobox protein ceh-6)
- alr-1 (Homeobox ARX homolog alr-1)
- lin-39 (Homeobox protein lin-39)
- eor-1 (C2H2-type domain-containing protein;Zinc finger protein)
- nhr-171 (Nuclear receptor domain-containing protein)
- glp-1 (glp-1/Notch intracellular domain)
- zip-8 (bZIP transcription factor 8)
- swsn-7 (ARID domain-containing protein;SWI/SNF chromatin remodeling complex subunit swsn-7)
- sdz-28 (BTB domain-containing protein)
- C25D7.10 (TPT domain-containing protein)
- tps-2 (Alpha,alpha-trehalose-phosphate synthase;Trehalose-6-phosphate phosphatase C-terminal domain-containing protein)
- mab-5 (Homeobox protein mab-5)
- myrf-2 (Myelin regulatory factor homolog 2, N-terminal)
- ama-1 (DNA-directed RNA polymerase II subunit RPB1)

Life stage: 523 min post first-cleavage Ce
The time period encompassing the 523rd minute post first cleavage at 20 Centigrade with respect to Sulston's lineage tree.
Identifier: WBls:0000634
Parent terms: is a occurrent; is a C. elegans life stage occurring during 3-fold embryo; part of 3-fold embryo Ce
